Organism: Homo sapiens
Source: Harmonizome dataset HMDB Metabolites of Enzymes
Set type: metabolite
Association: protein-metabolite associations by manual literature curation
Measurement: association by literature curation

Genes (77):
CEPT1, PLSCR2, ATP11C, PLTP, ATP8B1, PLA2G2E, ATP11B, PLA2G2A, PLA2G4A, ATP8B4, PLSCR4, PLSCR1, LRAT, PTDSS1, LYPLA1, ATP8B3, PLA2G5, ATP9A, LPCAT3, PLA2G3, ATP8A2, PLA2G6, PEMT, CLC, PLA2G4B,
LPCAT1, PLA2G12B, ABCB4, PNPLA6, PCTP, ATP10D, LCAT, PITPNB, PLD2, SGMS2, PLCD3, CHPT1, PLD6, ARFGAP1, LPCAT2, PLA2G2C, LYPLA2, PLA2G4F, PLD4, PLA2G15, PLA2G4C, MOGAT2, ATP8A1, PLSCR5, PITPNM1,
SGMS1, PLD3, PITPNA, SCGB1A1, ATP11A, PLA2G12A, PLA2G10, BDH1, PLA2G1B, PLA2G2D, PEBP4, ATP10B, APOA5, PLA2G2F, PCYT1A, CHKA, PITPNM3, PLD1, PCYT1B, PLA2G4D, PLA2G4E, PEBP1, ATP8B2, PLB1, ATP10A,
PITPNM2, PLSCR3

Set: PC(20:2(11Z,14Z)/22:4(7Z,10Z,13Z,16Z))
Link: http://www.hmdb.ca/metabolites/HMDB08351
